TG(14:0/22:5(7Z,10Z,13Z,16Z,19Z)/24:1(15Z))
Homo sapiens, Harmonizome dataset HMDB Metabolites of Enzymes

Link: http://www.hmdb.ca/metabolites/HMDB42885
Set type: metabolite
Association: protein-metabolite associations by manual literature curation
Measurement: association by literature curation

Genes (34):
CPT1B, PNLIP, APOB, APOA1, P4HB, LIPF, MTTP, DGAT2, MOGAT2, APOA4, LIPA, LPL, CPT1A, CD36, LIPE, APOC3, PNPLA4, CPT2, PNPLA3, SLC27A1, LIPC, MOGAT3, APOE, MOGAT1, CES1,
CETP, APOA5, DGAT1, PLB1, CEL, MGLL, PNLIPRP2, PNLIPRP1, LIPG
